Lin28a (lin-28 homolog A) (part 2 of 2)
Mus musculus, TFLink, small- and large-scale evidence

Targets, continued:
Msi2, Mt3, Mtarc2, Mtco2, Mtcp1, Mtdh, Mterf2, Mterf3, Mterf4, Mtf1, Mtf2, Mtfmt, Mtfr1, Mtfr2, Mtg1, Mtg2, Mthfd2l, Mthfsd, Mtif2, Mtln, Mtmr10, Mtmr12, Mtmr9, Mtnd5, Mto1,
Mtor, Mttp, Mtus2, Mtx3, Mul1, Mutyh, Mxi1, Mybbp1a, Mybl2, Mycbp2, Myd88, Myh9, Myl12a, Myl4, Myl6, Mylip, Myo18a, Myo18b, Myo1b, Myo5a, Myo9a, Myom3, Mysm1, Mzt1, N4bp1,
Naa12, Naa15, Naa16, Naa20, Naa30, Naa38, Naa50, Naa60, Nabp1, Nabp2, Nacad, Nadk, Nagk, Nalcn, Nampt, Nanog, Nans, Nap1l1, Napa, Napb, Napepld, Napg, Nat10, Nat9, Naxe,
Nbeal2, Nbr1, Ncapd2, Ncapg, Ncapg2, Ncaph, Ncaph2, Ncbp1, Ncbp2, Ncbp2as2, Ncdn, Nceh1, Nck1, Ncln, Ncoa4, Ncoa5, Ncstn, Ndc80, Ndfip2, Ndrg4, Ndufa12, Ndufa5, Ndufa7, Ndufa9, Ndufab1,
Ndufaf1, Ndufaf2, Ndufaf4, Ndufaf5, Ndufb5, Ndufb6, Ndufb8, Ndufc1, Ndufc2, Ndufs1, Ndufs3, Ndufs4, Ndufs6, Ndufv1, Ndufv2, Nebl, Necab3, Necap1, Nectin1, Nedd4, Nedd8, Nefl, Nefm, Negr1, Nek1,
Nek11, Nek2, Nek9, Nelfb, Nell1, Nell2, Nemf, Nemp1, Nemp2, Neurl4, Neurod4, Nf2, Nfat5, Nfatc2ip, Nfe2l1, Nfkb2, Nfrkb, Nfs1, Nfu1, Ngdn, Nhej1, Nhlrc1, Nhp2, Nicn1, Nid2,
Nifk, Nip7, Nipa2, Nipbl, Nipsnap2, Nipsnap3b, Nisch, Nkain2, Nkiras1, Nkiras2, Nktr, Nln, Nme1, Nme4, Nme7, Nmnat1, Nmral1, Nmt1, Nmt2, Noa1, Nob1, Noc2l, Nol11, Nol6, Nol8,
Nol9, Nomo1, Nop10, Nop14, Nop16, Nop2, Nop56, Nop58, Nopchap1, Nova1, Nox4, Npas1, Npat, Npdc1, Npepps, Nphp3, Nphp4, Nploc4, Npm1, Nppb, Nppc, Nprl2, Nprl3, Nptn, Nptx2,
Nptxr, Nr2c2, Nr4a3, Nr6a1, Nrdc, Nrde2, Nrg2, Nrg4, Nrm, Nrtn, Nrxn1, Nrxn2, Nrxn3, Nsa2, Nsd2, Nsd3, Nsfl1c, Nsl1, Nsmce2, Nsmce3, Nsmce4a, Nsrp1, Nsun2, Nsun3, Nsun5,
Nsun6, Nt5c2, Nt5c3b, Nt5dc3, Nt5e, Ntn3, Nub1, Nubp1, Nubp2, Nubpl, Nucb2, Nucleolin, Nudc, Nudt1, Nudt16, Nudt19, Nudt5, Nufip1, Nufip2, Numa1, Numb, Nup107, Nup133, Nup153, Nup155,
Nup188, Nup205, Nup214, Nup35, Nup42, Nup50, Nup54, Nup85, Nus1, Nvl, Nxf1, Nxph1, Nxph2, Nyap2, Oard1, Oat, Ociad1, Odad3, Odf2l, Ogdh, Ogdhl, Ogfr, Ola1, Olfm3, Omg,
Onecut2, Opa1, Oplah, Oprm1, Optn, Or2a25, Orai1, Orc1, Orc3, Orc4, Orc5, Orc6, Ormdl1, Ormdl2, Ormdl3, Osbp2, Osbpl1a, Osbpl3, Osbpl9, Osgin2, Ost4, Ostc, Otub1, Otub2, Otud1,
Otud4, Otud6b, Otulin, Ovca2, Oxa1l, Oxct1, Oxld1, Oxnad1, Oxsr1, P2rx3, P3h1, P4ha1, P4hb, P4htm, Pa2g4, Pabir1, Pabpc1, Pacs2, Pafah1b1, Pafah1b2, Pafah1b3, Pafah2, Pag1, Paip1, Paip2b,
Pak1ip1, Pak2, Pak4, Pan3, Pank1, Papola, Paqr4, Pard3, Pard3b, Pard6a, Park7, Parn, Parp11, Parp6, Pars2, Pate2, Patz1, Pax5, Paxbp1, Pbk, Pbrm1, Pbx3, Pbx4, Pcbp2, Pcca,
Pced1a, Pcgf2, Pcgf5, Pcgf6, Pcid2, Pcif1, Pclo, Pcm1, Pcmt1, Pcmtd1, Pcmtd2, Pcna, Pcnp, Pcnx4, Pcsk1, Pcsk7, Pcx, Pcyox1, Pcyox1l, Pcyt1a, Pcyt2, Pdcd11, Pdcd2, Pdcd2l, Pdcd6,
Pdcl, Pde4d, Pdgfa, Pdhb, Pdhx, Pdia3, Pdia5, Pdia6, Pdk1, Pdlim5, Pdp1, Pdpk1, Pdpr, Pdss1, Pdxdc1, Pdxk, Pdzd2, Peak1, Peds1, Peli1, Pelp1, Pemt, Per1, Per2, Pes1,
Pet100, Pex1, Pex10, Pex11a, Pex11b, Pex12, Pex13, Pex14, Pex16, Pex3, Pex5l, Pex7, Pfkfb3, Pfn4, Pgam1, Pgap1, Pgap2, Pgap3, Pgap4, Pgbd5, Pgk1, Pgm2, Pgm3, Pgm5, Pgp,
Phax, Phb1, Phc3, Phf14, Phf19, Phf23, Phf3, Phf5a, Phf7, Phkb, Phldb1, Phospho1, Phospho2, Phpt1, Phtf2, Phykpl, Pi4k2a, Pi4ka, Pi4kb, Pias2, Pias3, Pias4, Pibf1, Picalm, Pigf,
Pigh, Pigl, Pigp, Pigq, Pigu, Pigx, Pigz, Pih1d1, Pih1d2, Pik3c2a, Pik3c3, Pik3ca, Pik3r1, Pikfyve, Pim3, Pink1, Pinlyp, Pip4k2a, Pip5k1b, Pisd, Pithd1, Pitpnm1, Pitrm1, Pkd2l2, Pknox2,
Pkp2, Pla2g15, Pla2g6, Plag1, Plau, Plcb4, Plcd4, Plcg1, Pld3, Pld6, Plec, Plekha1, Plekha6, Plekha7, Plekhf1, Plekhf2, Plekhg6, Plekhh3, Plekhm3, Plgrkt, Plin3, Plod2, Plp2, Plpp3, Plpp5,
Plscr3, Plxnb1, Pmm1, Pmm2, Pmpca, Pms1, Pms2, Pnisr, Pnkd, Pnkp, Pno1, Pnp, Pnpla2, Pnpla8, Pnrc1, Pofut2, Poglut1, Pold1, Pold2, Pold3, Poldip2, Poldip3, Pole, Pole3, Polg,
Polg2, Polh, Poli, Polk, Poln, Polq, Polr1g, Polr1h, Polr1has, Polr2a, Polr2b, Polr2c, Polr2e, Polr2i, Polr3b, Polr3f, Polr3g, Polr3gl, Polr3k, Pomt1, Pomt2, Pop4, Pop5, Pop7, Por,
Pou2f1, Pou3f1, Ppa2, Ppan, Ppargc1b, Ppdpf, Ppef2, Ppif, Ppig, Ppm1a, Ppm1d, Ppm1e, Ppm1g, Ppm1h, Ppm1l, Ppme1, Ppp1cb, Ppp1r10, Ppp1r11, Ppp1r12a, Ppp1r12c, Ppp1r13l, Ppp1r15b, Ppp1r26, Ppp1r36dn,
Ppp1r3e, Ppp1r8, Ppp1r9a, Ppp2cb, Ppp2r2a, Ppp2r3d, Ppp2r5e, Ppp3ca, Ppp3r1, Ppp4c, Ppp4r3b, Ppp5c, Ppp6c, Ppp6r3, Ppt1, Pradc1, Prc1, Prcp, Prdm1, Prdm10, Prdm4, Prdm5, Prdm6, Prdx3, Prdx4,
Prdx6, Prelid1, Prep, Prepl, Prim2, Primpol, Prkab1, Prkaca, Prkacb, Prkag2, Prkar1b, Prkce, Prkch, Prkcq, Prkcsh, Prkdc, Prlhr, Prm1, Prm2, Prmt5, Prmt7, Prodh, Prorp, Proser1, Proser2,
Proser3, Prpf3, Prpf38a, Prpf38b, Prpf39, Prpf40a, Prpf6, Prpsap1, Prpsap2, Prr14l, Prr3, Prrc2a, Prrc2c, Prrg4, Prrt3, Prss36, Prss38, Prune2, Prxl2a, Psd, Psenen, Psip1, Psma1, Psma2, Psma5,
Psma7, Psmb1, Psmb2, Psmb3, Psmc2, Psmc5, Psmc6, Psmd11, Psmd12, Psmd2, Psmd3, Psmd5, Psmd6, Psmd9, Psme3, Psme3ip1, Psme4, Psmf1, Psmg1, Psmg2, Psmg3, Psmg4, Psph, Psrc1, Pstk,
Pten, Ptges3, Ptges3l, Ptgfrn, Ptk2b, Ptp4a2, Ptpdc1, Ptpn11, Ptpn23, Ptpn3, Ptpn4, Ptpn5, Ptprd, Ptprk, Ptprn2, Ptprz1, Ptrh1, Pttg1, Pttg1ip, Puf60, Pum2, Pum3, Pura, Purg, Pus10,
Pus3, Pusl1, Pwp1, Pxk, Pxmp2, Pxylp1, Pygo2, Qki, Qpctl, Qrich1, Qtgal, R3hcc1l, Rab11a, Rab11fip1, Rab11fip2, Rab12, Rab13, Rab14, Rab18, Rab1a, Rab23, Rab29, Rab30, Rab33b, Rab34,
Rab3c, Rab3d, Rab3gap2, Rab5c, Rab6a, Rabgap1, Rabggta, Rabggtb, Rabif, Rabl2, Rabl6, Rac1, Rad1, Rad17, Rad18, Rad23a, Rad23b, Rad52, Rad54b, Rad9b, Raf1, Rai14, Rala, Ralgapa1, Ramacl,
Ramp2, Ran, Ranbp17, Ranbp2, Ranbp3, Ranbp6, Ranbp9, Rap1b, Rap1gap, Rap2a, Rapgef6, Rars2, Rasa1, Rasgef1c, Rasl2-9, Rassf1, Rassf6, Rb1cc1, Rbak, Rbbp4, Rbbp5, Rbbp6, Rbck1, Rbks, Rbm12b2,
Rbm19, Rbm20, Rbm25, Rbm3, Rbm33, Rbm34, Rbm38, Rbm39, Rbm4, Rbm42, Rbm48, Rbm4b, Rbm5, Rbm6, Rbm8a, Rbmxl2, Rbsn, Rbx1, Rc3h2, Rcc1, Rcl1, Rcn2, Rcor3, Rdh10, Rdh13,
Rdh14, Rdh5, Recql, Recql5, Reep3, Rela, Rell2, Repin1, Rer1, Rerg, Rest, Retreg2, Retreg3, Retsat, Rev1, Rev3l, Rexo1, Rexo2, Rexo4, Rfc1, Rfc2, Rfc3, Rfc4, Rfesd, Rfk,
Rfng, Rft1, Rfx1, Rfx7, Rfxap, Rgl1, Rgs16, Rgs2, Rgs7, Rgs9, Rhbdd2, Rhbdd3, Rhcg, Rhno1, Rhob, Rhof, Ric1, Ric8a, Ric8b, Rida, Rilpl1, Ring1, Rint1, Riok2, Riox2,
Ripk1, Ripk2, Ripor1, Rlf, Rmdn3, Rmi1, Rmnd1, Rmp64, Rnaseh1, Rnaseh2c, Rnasel, Rnf10, Rnf111, Rnf113a2, Rnf114, Rnf121, Rnf123, Rnf126, Rnf128, Rnf13, Rnf138, Rnf14, Rnf141, Rnf144a, Rnf145,
Rnf146, Rnf166, Rnf167, Rnf17, Rnf170, Rnf187, Rnf20, Rnf207, Rnf214, Rnf215, Rnf216, Rnf220, Rnf227, Rnf25, Rnf34, Rnf38, Rnf4, Rnf41, Rnf5, Rnf6, Rnf7, Rnf8, Rnls, Rock2, Romo1,
Ropn1l, Ror2, Rp2, Rpa1, Rpe, Rpgrip1, Rpgrip1l, Rph3a, Rpl11, Rpl12, Rpl13, Rpl13a, Rpl14, Rpl15, Rpl18, Rpl18a, Rpl21, Rpl27, Rpl29, Rpl3, Rpl30, Rpl32, Rpl36a, Rpl37, Rpl39l,
Rpl4, Rpl41, Rpl5, Rpl6, Rpl8, Rpl9, Rplp0, Rplp1, Rpn2, Rpp14, Rpp21, Rprd2, Rps10, Rps13, Rps19, Rps20, Rps23, Rps25, Rps26, Rps27, Rps27a, Rps27l, Rps28, Rps29, Rps3a1,
Rps5, Rps6, Rps6ka5, Rps6kb1, Rps8, Rps9, Rptor, Rpusd2, Rragc, Rragd, Rras, Rrm2, Rrn3, Rrp1, Rrp12, Rrp15, Rrp1b, Rrp36, Rrp7a, Rrp8, Rsad1, Rsf1, Rsl1d1, Rsl24d1, Rsph6a,
Rspry1, Rsrc1, Rsrp1, Rtkn2, Rtn1, Rtn3, Rtn4, Rtraf, Rundc1, Rundc3a, Runx2, Ruvbl2, Rwdd1, Rwdd2a, Rwdd4a, Rxfp3, S100a3, Saal1, Sack1d, Sacm1l, Sacs, Safb, Safb2, Samd10, Samd15,
Samtor, Sap25, Sap30, Sap30bp, Sar1a, Sar1b, Sars2, Sart3, Sash1, Saxo6, Sbds, Scaf8, Scamp2, Scamp5, Scap, Scarb1, Scarb2, Scfd1, Scg2, Scg3, Scg5, Scgn, Schip1, Sclt1, Scn2a,
Scn3b, Scnm1, Scp2, Scpep1, Scrn3, Scrt1, Sdad1, Sdc1, Sdc2, Sdc4, Sdccag8, Sdf2, Sdf2l1, Sdf4, Sdhb, Sdhd, Sec11a, Sec14l1, Sec14l5, Sec16a, Sec22b, Sec22c, Sec23b, Sec24a, Sec24c,
Sec24d, Sec31a, Sec61a1, Sec61a2, Sec63, Secisbp2, Secisbp2l, Seh1l, Sel1l, Selenof, Selenoi, Selenom, Selenos, Selenot, Selenow, Sem1, Sema6a, Senp1, Senp3, Senp5, Senp6, Senp8, Sepsecs, Septin1, Septin10,
Septin11, Septin2, Septin4, Septin7, Septin9, Serbp1, Serf1, Serinc4, Sertad1, Sertad2, Sesn1, Sesn2, Set, Setd1a, Setd6, Setdb2, Sez6, Sez6l2, Sf1, Sf3b1, Sf3b2, Sf3b4, Sfi1, Sfpq, Sfr1,
Sfswap, Sft2d2, Sfxn1, Sfxn4, Sfxn5, Sgf29, Sgk1, Sgms2, Sgsm1, Sgtb, Sh3bgrl2, Sh3bgrl3, Sh3bp5, Sh3bp5l, Sh3gl2, Sh3pxd2b, Sh3yl1, Shank1, Sharpin, Shcbp1l, Shisa7, Shld2, Shox2, Shq1, Siah1a,
Siah1b, Sigmar1, Sik2, Sike1, Sil1, Sirpa, Six6, Ska3, Skic8, Skil, Skp1, Slain1, Slain2, Slbp, Slc12a6, Slc16a13, Slc16a6, Slc17a6, Slc19a2, Slc1a1, Slc1a2, Slc1a4, Slc20a1, Slc22a23, Slc25a11,
Slc25a20, Slc25a27, Slc25a28, Slc25a29, Slc25a35, Slc25a36, Slc25a4, Slc25a40, Slc25a42, Slc25a45, Slc27a2, Slc27a3, Slc27a4, Slc27a6, Slc29a1, Slc29a2, Slc29a4, Slc2a1, Slc2a3, Slc31a1, Slc33a2, Slc35a1, Slc35a3, Slc35a4, Slc35a5,
Slc35b2, Slc35b3, Slc35e2, Slc35f1, Slc35f5, Slc37a4, Slc38a1, Slc38a12, Slc38a2, Slc38a6, Slc39a3, Slc39a6, Slc39a9, Slc41a1, Slc44a1, Slc4a11, Slc4a7, Slc5a11, Slc60a2b, Slc60a2c, Slc66a1, Slc66a3, Slc68a2, Slc6a15, Slc6a16,
Slc6a19, Slc6a21, Slc72a1, Slc7a1, Slc7a6os, Slc8a2, Slc9a1, Slco4a1, Slco5a1, Slirp, Slk, Slmap, Sltm, Slx1b, Slx4, Slx4ip, Smad2, Smad3, Smad7, Smarca4, Smarcb1, Smarcc1, Smarcc2, Smarcd2, Smarcd3,
Smc2, Smc5, Smc6, Smchd1, Smcr8, Smg5, Smg6, Smg8, Smg9, Smim10l1, Smim11, Smim14, Smim17, Smim5, Smim7, Smn1, Smoc1, Smpd3, Smpd4, Smu1, Smyd3, Smyd4, Smyd5, Snai2, Snap47,
Snapc2, Snapc5, Snapin, Snca, Snd1, Snhg11, Snhg16, Snip1, Snrk, Snrnp200, Snrnp27, Snrnp35, Snrnp40, Snrnp48, Snrpa1, Snrpb, Snrpb2, Snrpc, Snrpd1, Snrpd2, Snrpe, Snrpg, Sntg1, Sntg2, Snu13,
Snupn, Snx1, Snx11, Snx14, Snx15, Snx21, Snx3, Snx5, Snx8, Sod2, Son, Sos1, Sowahc, Sp1, Sp3, Spaca6, Spag9, Spart, Spast, Spata13, Spata19, Spata2, Spata24, Spata6, Spats1,
Spc25, Spcs1, Spcs2, Spcs3, Spdya, Spdye4b, Specc1, Sphk2, Spin1, Spint1, Spire2, Spop, Spout1, Spr, Sprtn, Spry4, Spryd4, Spryd7, Spsb3, Sptb, Sptbn1, Sptbn4, Sptlc2, Spty2d1, Sqle,
Sqstm1, Sra1, Src, Srcap, Srd5a1, Srd5a3, Srebf1, Srebf2, Srek1ip1, Srgap2, Srp68, Srpk1, Srpk2, Srpra, Srr, Srrd, Srrm1, Srrm2, Srrm3, Srsf10, Srsf11, Srsf2, Srsf3, Srsf5, Srsf6,
Srsf7, Srsf9, Ss18, Ss18l1, Ssb, Ssbp1, Ssbp2, Ssc4d, Ssmem1, Ssr3, Ssr4, Ssrp1, Ssx2ip, St3gal3, St3gal4, St8sia3, St8sia5, Stag3, Stam, Stam2, Stard3, Stard4, Stard6, Stard7, Stat3,
Stau2, Stc2, Steap2, Stk11, Stk16, Stk25, Stk31, Stk32c, Stk36, Stk38, Stmn1, Stoml2, Ston1, Stpg2, Stpg4, Strap, Strbp, Strip2, Stx16, Stx18, Stx1a, Stx5a, Stx6, Stx7, Stxbp2,
Stxbp3, Stxbp4, Stxbp5l, Stxbp6, Styx, Sub1, Sucla2, Suclg1, Suds3, Sugct, Sugp1, Sugp2, Sulf1, Sumf1, Sumf2, Sumo1, Sumo2, Sumo3, Supt16, Supt20, Supt3, Supt4a, Supt5, Surf6, Susd6,
Suz12, Sv2c, Svil, Svop, Swap70, Swt1, Syce1, Sycp2, Syf2, Syk, Syn1, Syn3, Syncrip, Syndig1l, Syne2, Synj1, Syp, Sypl1, Syt11, Syt14, Syt7, Szt2, Tab2, Taco1, Tada1,
Taf10, Taf12, Taf15, Taf1a, Taf1b, Taf3, Taf5, Taf5l, Taf6, Taf6l, Taf8, Taf9, Tal2, Tamm41, Tank, Taok2, Tap2, Tarbp1, Tarbp2, Tardbp, Tars1, Tars2, Tas1r1, Tasor2, Tasp1,
Tatdn2, Tatdn3, Tax1bp1, Tax1bp3, Tbc1d13, Tbc1d14, Tbc1d15, Tbc1d17, Tbc1d2, Tbc1d20, Tbc1d24, Tbc1d31, Tbc1d32, Tbc1d4, Tbc1d5, Tbc1d7, Tbc1d9b, Tbccd1, Tbcd, Tbce, Tbck, Tbk1, Tbkbp1, Tbl2, Tbl3,
Tbpl1, Tbrg4, Tbx20, Tcaf3, Tceanc2, Tcerg1, Tcf4, Tcirg1, Tcof1, Tcp11l2, Tdg, Tdh, Tdrd12, Tdrd3, Tdrd5, Tdrkh, Tec, Tecpr2, Tedc2, Teddm2, Tef, Tefm, Tekt1, Tenm2, Tenm3,
Tent4a, Tent4b, Terf1, Tert, Tes, Tesmin, Tet3, Tex10, Tex12, Tex14, Tex15, Tex19.1, Tex264, Tfam, Tfap4, Tfb2m, Tfcp2, Tfg, Tfip11, Tfrc, Tgfbrap1, Tgs1, Thap2, Thap3, Thap7,
Them6, Thg1l, Thnsl1, Thop1, Thrap3, Thumpd3, Thyn1, Tia1, Tial1, Tigd5, Timcc, Timm10b, Timm17a, Timm21, Timm22, Timm44, Timm50, Timm8b, Timm9, Tinf2, Tiparp, Tiprl, Tirap, Tlcd1, Tlcd3a,
Tlk2, Tlr3, Tm2d2, Tm7sf2, Tm9sf2, Tma16, Tma7, Tmbim4, Tmc8, Tmcc1, Tmed1, Tmed2, Tmed3, Tmed5, Tmed7, Tmed9, Tmem101, Tmem106b, Tmem107, Tmem11, Tmem116, Tmem120a, Tmem126a, Tmem128, Tmem131,
Tmem132a, Tmem135, Tmem147, Tmem14a, Tmem14c, Tmem150c, Tmem167b, Tmem168, Tmem170, Tmem179, Tmem179b, Tmem183a, Tmem185b, Tmem186, Tmem19, Tmem196, Tmem198, Tmem198b, Tmem208, Tmem209, Tmem214, Tmem219, Tmem222, Tmem223, Tmem229b,
Tmem231, Tmem234, Tmem235, Tmem242, Tmem248, Tmem25, Tmem259, Tmem260, Tmem266, Tmem270, Tmem35b, Tmem38a, Tmem39a, Tmem42, Tmem43, Tmem44, Tmem45a, Tmem59, Tmem59l, Tmem60, Tmem64, Tmem68, Tmem70, Tmem79, Tmem87b,
Tmem97, Tmf1, Tmpo, Tmppe, Tmprss12, Tmprss13, Tmprss3, Tmtc4, Tmub1, Tmx1, Tmx2, Tmx4, Tnfrsf22, Tnk1, Tnks2, Tnni1, Tnnt1, Tnpo1, Tnpo3, Tnrc6b, Tnrc6c, Toe1, Tollip, Tomm20, Tomm22,
Tomm6, Tomm7, Tomm70a, Top1, Top1mt, Top2b, Top3a, Top6bl, Topbp1, Topors, Tor1aip1, Tor1aip2, Tor1b, Tor2a, Tph2, Tpi1, Tpm1, Tpmt, Tpp1, Tpp2, Tppp, Tpra1, Tprg1l, Tpst2, Tpt1,
Tra2b, Trabd2b, Traf3ip2, Trak2, Trap1, Trappc1, Trappc11, Trappc13, Trappc14, Trappc2b, Trappc3, Trappc4, Trappc8, Trappc9, Trdmt1, Trim14, Trim23, Trim24, Trim27, Trim35, Trim36, Trim39, Trim46, Triobp, Trip12,
Trip4, Triqk, Trit1, Trmo, Trmt10a, Trmt10c, Trmt1l, Trmt5, Trmu, Trnt1, Trp53rkb, Trpc4ap, Trpc7, Trpm7, Trps1, Trpv4, Trrap, Trub1, Tsacc, Tsc1, Tsc22d1, Tsc22d2, Tsc22d4, Tsen15, Tsen2,
Tsen34, Tsen54, Tsg101, Tsga10, Tshr, Tsn, Tsnax, Tspan12, Tsr3, Tssc4, Tssk6, Tstd2, Tstd3, Ttbk2, Ttc14, Ttc16, Ttc17, Ttc21a, Ttc21b, Ttc33, Ttc34, Ttc39d, Ttc4, Ttc41, Ttc9b,
Tti2, Ttl, Ttpa, Ttyh2, Tuba1b, Tubb2b, Tubd1, Tube1, Tubg1, Tubgcp2, Tubgcp4, Tubgcp5, Tubgcp6, Tusc2, Tut1, Tut4, Tut7, Tvp23b, Twsg1, Txlna, Txn1, Txndc11, Txndc15, Txndc16, Txndc17,
Txndc5, Txndc9, Txnip, Txnl1, Txnrd1, Txnrd2, Tyms, Tyw1, Tyw5, U2af1l4, U2surp, Uba2, Uba5, Uba6, Ubac2, Ubap1, Ubap2l, Ubash3a, Ubb, Ubc, Ube2d1, Ube2d3, Ube2f, Ube2g1, Ube2j2,
Ube2k, Ube2l3, Ube2q1, Ube2q2, Ube2r2, Ube2s, Ube2w, Ube4a, Ubiad1, Ubn1, Ubqln4, Ubr4, Ubr7, Ubtd2, Ubxn1, Ubxn2b, Ubxn7, Uchl1, Uck1, Uck2, Ucn, Ucp2, Ufl1, Ufm1, Ufsp2,
Ugdh, Uggt1, Uggt2, Uhmk1, Ulk2, Ulk4, Umps, Unc13a, Unc45a, Unc79, Unc80, Unkl, Upp2, Uqcc1, Uqcc4, Uqcc6, Uqcr10, Uqcrb, Uqcrc2, Uqcrfs1, Uqcrh, Urb2, Uros, Usb1, Uso1,
Usp1, Usp10, Usp11, Usp2, Usp28, Usp3, Usp31, Usp32, Usp36, Usp37, Usp38, Usp40, Usp45, Usp46, Usp49, Usp5, Usp53, Usp6nl, Usp8, Uspl1, Ust, Utp11, Utp14b, Utp15, Utp20,
Utp4, Uvssa, Vamp1, Vamp2, Vapa, Vars1, Vars2, Vcl, Vcpkmt, Vdac1, Vdac2, Vegfa, Vgf, Vgll4, Vhl, Vim, Vip, Vkorc1, Vma12, Vma21, Vma22, Vps11, Vps13a, Vps13d, Vps18,
Vps26b, Vps26c, Vps28, Vps33a, Vps35, Vps37b, Vps37c, Vps51, Vps53, Vps54, Vps8, Vsig10, Vti1b, Vwa1, Vwa5b2, Vwc2, Vwc2l, Wac, Wapl, Wars1, Wars2, Wasf2, Washc1, Washc2, Washc4,
Washc5, Wdcp, Wdfy1, Wdfy2, Wdr1, Wdr11, Wdr12, Wdr17, Wdr18, Wdr25, Wdr31, Wdr33, Wdr36, Wdr4, Wdr41, Wdr43, Wdr45b, Wdr53, Wdr7, Wdr70, Wdr74, Wdr76, Wdr77, Wdr89, Wdr90,
Wdr93, Wdsub1, Wdtc1, Wfdc10, Wfdc3, Whamm, Wipf2, Wipi1, Wiz, Wnt2, Wrn, Wrnip1, Wtap, Wwc2, Wwp2, Xab2, Xkr5, Xkr6, Xndc1, Xntrpc, Xpnpep1, Xpo1, Xpot, Xrcc1, Xrcc6,
Xrn1, Xrn2, Xrra1, Xtbd1, Xylb, Xylt2, Yae1d1, Yap1, Yars2, Ybx1, Ydjc, Yeats4, Yes1, Yif1a, Yif1b, Yipf2, Yipf4, Yju2, Yju2b, Ylpm1, Yme1l1, Ypel1, Ypel5, Yrdc, Ythdf1,
Ythdf3, Ywhag, Ywhaq, Ywhaz, Yy1, Yy2, Zap70, Zbbx, Zbed6, Zbtb14, Zbtb17, Zbtb26, Zbtb38, Zbtb43, Zbtb44, Zbtb5, Zbtb6, Zbtb7a, Zbtb8os, Zbtb9, Zc3h10, Zc3h11a, Zc3h13, Zc3h18, Zc3h4,
Zc3h7a, Zc3h8, Zc3hav1l, Zcchc14, Zcchc17, Zcchc2, Zcchc4, Zcchc9, Zcwpw1, Zdhhc16, Zdhhc17, Zdhhc18, Zdhhc20, Zdhhc21, Zdhhc23, Zdhhc24, Zdhhc3, Zfand5, Zfas1, Zfc3h1, Zfp101, Zfp105, Zfp106, Zfp110, Zfp114,
Zfp128, Zfp142, Zfp143, Zfp157, Zfp184, Zfp189, Zfp207, Zfp219, Zfp236, Zfp24, Zfp248, Zfp26, Zfp280b, Zfp280d, Zfp281, Zfp282, Zfp292, Zfp30, Zfp322a, Zfp329, Zfp341, Zfp346, Zfp354a, Zfp367, Zfp383,
Zfp384, Zfp397, Zfp407, Zfp408, Zfp41, Zfp410, Zfp418, Zfp442, Zfp444, Zfp446, Zfp451, Zfp46, Zfp493, Zfp507, Zfp51, Zfp511, Zfp512, Zfp513, Zfp54, Zfp553, Zfp560, Zfp57, Zfp579, Zfp597, Zfp598,
Zfp60, Zfp606, Zfp609, Zfp61, Zfp617, Zfp619, Zfp62, Zfp622, Zfp637, Zfp639, Zfp653, Zfp655, Zfp661, Zfp664, Zfp672, Zfp68, Zfp688, Zfp689, Zfp703, Zfp707, Zfp719, Zfp729a, Zfp74, Zfp747, Zfp748,
Zfp760, Zfp763, Zfp770, Zfp786, Zfp788, Zfp791, Zfp804b, Zfp808, Zfp82, Zfp825, Zfp827, Zfp846, Zfp866, Zfp867, Zfp87, Zfp871, Zfp874b, Zfp90, Zfp932, Zfp933, Zfp937, Zfp938, Zfp940, Zfp947, Zfp948,
Zfp959, Zfp960, Zfp961, Zfp963, Zfp985, Zfp988, Zfp989, Zfp994, Zfpm1, Zfr, Zfyve1, Zfyve19, Zfyve27, Zkscan1, Zkscan6, Zkscan8, Zmat2, Zmat3, Zmat5, Zmym6, Zmynd11, Zmynd19, Znfx1, Zng1, Znhit3,
Znhit6, Znrd2, Znrf1, Zpbp2, Zranb1, Zscan21, Zscan22, Zscan25, Zscan26, Zscan29, Zswim3, Zswim6, Zw10, Zwilch, Zwint, Zyg11a, Zzz3
